Organism: Drosophila melanogaster
Source: Alliance of Genome Resources curated wild-type expression

Genes expressed here (25):
- Appl (beta amyloid protein precursor-like): (adult stage, in situ reporter) PMID:18809674
- arm (armadillo): (adult stage, in situ reporter) PMID:18809674
- bbg (big bang): (adult stage, immunohistochemistry) PMID:23378635
- Btk (Bruton tyrosine kinase): (adult stage, RNA in situ) PMID:2129225
- CalpA (Calpain-A): (adult stage, RNA in situ) PMID:7823949
- CrebA (Cyclic-AMP response element binding protein A): (adult stage, RNA in situ) PMID:1508208
- da (daughterless): (adult stage, in situ reporter) PMID:18809674
- dsx (doublesex): (adult stage, in situ reporter) PMID:20454565; (adult stage, in situ reporter) PMID:24991959
- EcR (Ecdysone receptor): (adult stage, immunohistochemistry) PMID:21507325
- Gr43a (Gustatory receptor 43a): (adult stage, in situ reporter) PMID:23178127
- Gyc76C (Guanylyl cyclase at 76C): (adult stage, RNA in situ) PMID:7759483
- Hmgcr (HMG Coenzyme A reductase): (adult stage, in situ reporter) PMID:17264888; (adult stage, immunohistochemistry) PMID:17264888
- Hmu (Hemomucin): (adult stage, RNA in situ) PMID:8662683; (adult stage, protein function) PMID:8662683; 1 more
- Mcr (Macroglobulin complement-related): (adult stage, RNA in situ) PMID:21063077
- mesh (mesh): (adult stage, immunohistochemistry) PMID:22854041
- per (period): (adult stage, in situ reporter) PMID:11106063
- ptc (patched): (adult stage, in situ reporter) PMID:27229474
- sNPF (short neuropeptide F precursor): (adult stage, immunohistochemistry) PMID:23760890
- sNPF-R (short neuropeptide F receptor): (adult stage, in situ reporter) PMID:23760890
- SREBP (Sterol regulatory element binding protein): (adult stage, in situ reporter) PMID:16753579
- subdued (subdued): (adult stage, in situ reporter) PMID:25505177
- Tep1 (Thioester-containing protein 1): (adult stage, in situ reporter) PMID:21063077
- TyrR (Tyramine receptor): (adult stage, in situ reporter) PMID:25743690
- upd3 (unpaired 3): (adult stage, in situ reporter) PMID:19218090
- vvl (ventral veins lacking): (adult stage, protein expression) PMID:20457811; (adult stage, immunohistochemistry) PMID:20457811

Further genes annotated to more specific terms (1):
Adh

Structure: adult proventriculus
Bulb-shaped organ at the junction of the foregut and midgut that regulates the passage of food into the midgut. The proventriculus folds back on itself to produce three epithelial layers: internally the posterior region of the esophagus, an intermediate (recurrent) layer, derived from the ectodermal foregut and the midgut, and an external anterior projection of the endodermal midgut, which grows over the esophageal region. The inner two layers form the gastric valve (cardial valve) while the outer layer is defined as the wall of the proventriculus. The cuticle that lines the inner wall is thicker than other regions in the cardia, and it forms several longitudinal folds, causing the esophageal lumen to appear irregular in cross section. Between the inner and intermediate layers is the hilus which contains muscle in a fibrous extracellular matrix. Between the intermediate and outer wall is the cardia lumen, which opens posteriorly into the lumen of the midgut. The anterior region secretes the peritrophic membrane into the cardia lumen.
Identifier: FBbt:00003139
Synonyms: adult cardia
Parent terms: is a proventriculus; part of adult gut
Child terms with annotated genes: adult cardial valve (2)
